# ZNF804A (zinc finger protein 804A)

Organism: Homo sapiens
Source: ChEA3 tissue library, adipose
Content: genes co-expressed with the factor in samples of this tissue

Co-expressed genes (300):
RBM24, STARD4, GAS2L3, RDH11, RPP25, MAPK6, PTPRK, CYP51A1, GK, DAZL, MSMO1, TSHR, SLC16A1, OCA2, HACD3, ASS1P11, DLAT, WSB2, ACSL3, INSIG1, PKIA, CLGN, SIX4, GLRX2, COQ2,
SQLE, PRELID3BP7, KCNK3, SFXN1, QPRT, BBOX1, SMG8, TNFRSF10B, CMYA5, PANK3, CDKN1A, IBTK, RND3, IDI1, DPYSL4, NIPA2, TDO2, MOGAT1, GXYLT2, IGF2BP3, FCRLA, ACTBP6, SV2A, HMGCR, AEN,
ELOVL4, FASTKD5, ABCE1, FBXO10, TRAF4, LRRC17, HSD17B12, RIMS4, VILL, GFM2, SELENOI, SMIM13, TRIM37, FCRLB, GPAT3, FAR2, ZNF229, HARBI1, NHLH2, TMEM217, ZSCAN31, TRMT10C, SHLD2P1, GPR37, DUSP10,
PDHX, SEC23A, TPMT, FAF2, APOC1, POLR3B, PRMT6, H1-6, RAP1GDS1, SAMD15, LPCAT3, FERRY3, CFHR3, MARS2, COPB1, EXTL3, SCO1, UCP1, LYPLA1, H3C6, BZW1P2, CCT2, PLIN2, SLC9A6, CYCS,
SLC39A6, PCDH18, PHTF1, UBQLN1, GPX7, KNSTRN, LAP3P2, SLCO4C1, TIGAR, TNPO1, RPN2, MRPL44, AL022067.1, PANK1, TPI1P2, TDG, VEPH1, MICU1, IGF2BP1, DCAF13, RP11-329A14.1, CTD-2554C21.1, CHI3L2, TOMM34, ALG9,
UQCRFS1P1, ENOX1, OGFOD1, YARS2, IL12A, ALG1, ACAT2, PRORP, HADHB, MAP6D1, PLS1, ZYG11B, HMGCS1, DDIT4L, PGRMC1, SLC66A1, C1DP1, CISD1, YWHAZP6, ADGRB2, PMAIP1, MINPP1, TEFM, MSANTD3, KBTBD6,
TRHDE, GDF11, CMB9-22P13.1, CALR, PARS2, RP11-345J4.5, FADS2, DHCR7, TMEM117, SEC61A1, TMEM97, PTPN13, CFAP119, SLC4A2, MAGED4, DDB1, SLC25A52, IARS1, LPIN1, NRBF2P4, YME1L1, LETM1, FAHD1, RTN4IP1, FDPS,
MINAR1, BAG2, AFP, CDC25A, PNPLA3, SRPRB, AC104772.1, ZNF610, SOWAHC, F2RL2, COA7, PDSS2, PRUNE2, USP32, DSEL, PHF23, RABIF, CHST8, DNAH14, CDK5, CASP7, SSR1, UTP11, KRT79, SLC3A2,
PTCHD4, YIPF5, FANCE, PDLIM4, POLR2B, CTD-2021K4.1, RP11-665C16.9, MRPS36P1, RRM2B, TP53BP1, HADHA, NSF, XXYLT1, GPRASP3P1, H2BC12L, ZFP69B, SLC17A5, PPIHP1, POPDC3, TMPRSS5, PCDH7, ACAA2, SMPDL3A, WDCP, ZNF425,
DYNC1LI1, GTPBP4, SIGMAR1, LIMS1, DVL2, SPINDOC, ATP6V0B, ANO10, DPY19L1, FRMD5, PTPN1, AC009133.22, METAP1, MAPK8IP2, PRSS12, ATP6V1A, TARS1, MTRNR2L3, TOB2P1, SH2D5, NAMPTP1, USP22, OSBPL11, CRYBB2, NDUFS1,
CARNMT1, CPT2, DHCR24, EPHB2, ALKBH1, UTP18, PPAT, GTF2F2, ARSJ, PSME2P2, DBF4, MVK, ECHDC1, DARS2, SSR3, B3GALT6, RPN1, TNPO3, MAGED1, RHNO1, SRP9P1, FSBP, DNAI3, NUFIP1, ATP6V1D,
TTI1, ZNF280C, E2F7, MOSPD2, AC011043.2, AC011841.1, TMX2P1, PARPBP, CERS1, KCTD5, SLC38A12, HMGA1P1, SPRTN, CRACD, TCTN3, SERINC2, FICD, RPL12P38, NKIRAS2, REST, DDX20, FAM171B, MAGED4B, FOXD1, HSD17B7
